Gene list: PMC7981264-NIHMS1666748-supplement-1666748 Supp Data9.xlsx-Terms With Genes Dn Grade Glio-Symbol
Species: Homo sapiens
Database: Enrichr library Rummagene signatures
Study: PMC7981264
Set type: gene sets mined from supplementary tables of open-access papers
Resource: https://rummagene.com/

Labelled down (784):
DHRS7, RALBP1, PLCG2, PACS2, ABHD6, MEMO1, TMOD1, EML2, RAP2B, TBC1D17, HDAC6, WDR1, CRYL1, IFIT1B, GPT, ELP5, RAB27A, PRDX6, GSDME, VPS33B, RAB21, ACY1, EPS8L2, AKR7A2, NEMF,
CD81, GNB3, PRKCB, GAMT, SERPINB4, IVD, MAN2C1, HSD17B12, TRIM3, PIK3C3, CDC42EP1, PTPRD, HIP1R, MTSS2, STRN3, YWHAE, RGN, ZBTB20, TEX2, HSPA2, CYRIB, STAT5B, RPS6KA3, BBS7, NME3,
DAG1, PLXNB2, PDE6D, FER, ARPC1A, HDHD3, SERPINB9, METAP2, YES1, EML3, AHCYL1, ARHGAP5, LPXN, FARP1, OSBPL2, GSN, RAB8A, IFIT3, CAPNS1, AGFG1, HRG, LMCD1, RARRES2, GALC, UEVLD,
LANCL1, DGKG, RAB5A, ESD, CAPN2, HCK, DRG2, KDSR, CTSD, ITGB8, CTNNA2, VPS13C, TRIP6, RAB5C, SH3BP1, NQO2, CORO1A, ANXA4, ALDOC, LIMS1, BBS4, EPHX1, SULT1A3, ME1, SH3GLB2,
CRK, BBOX1, DAB2, IMPACT, LLGL1, RHOG, GPX1, APBB1IP, GBP1, EHD3, SKIC2, ANXA6, RAB4A, ARF6, ITGAX, RAB6A, GALK1, TAOK3, TKFC, HRAS, DHRS7B, DPYSL3, NRCAM, ALAD, CDC42,
PLCD1, PSAT1, ITPR3, STAT5A, MAPK9, PADI2, TNS3, NDRG2, LRP1, CLEC3B, PLEC, MAP4, PRDX1, TOLLIP, GMDS, SYNM, ATP1A2, FPGT, AMPD3, BSCL2, AKR1A1, ITGAV, ABI2, WDFY3, PON2,
RHBDF1, RAP1A, CPT1A, ITPR1, ABLIM1, UBXN6, FKBP8, AKR1C1, RAB30, STK10, PTP4A1, LGALS3, EPN2, ARSA, ACADVL, ANXA5, GSTM4, LYN, RALB, PRKCD, CASP1, ANKMY2, MT2A, ME3, PTPN11,
SLC12A4, GMPR2, DYNLT3, RAC1, SERPINB6, PDLIM2, DPYSL2, TOM1L2, TALDO1, IFIT1, OPTN, ACSL6, CAB39L, USP46, PHKA1, EXOC2, MYD88, ILK, RPS6KA5, PGM3, PCMT1, DNPH1, ALDH9A1, SMAD1, SH3BGRL,
STK11, GJA1, MDH1, SMAD3, RFTN1, PALS1, STXBP6, EPB41L3, VPS41, SPARC, OGN, PBLD, CD44, CYFIP2, FBXO3, PLAAT3, GUCY1B1, ANXA7, STK38L, SLC2A5, DCAKD, PLCH1, ANK3, PAFAH1B1, PIP4K2A,
DENND4C, BAG3, ALCAM, GNAQ, GBP2, PNPLA6, SPACDR, DSTN, SH3GLB1, MINDY2, PPT1, HGS, KIF13B, STON1-GTF2A1L, GNG12, SEC14L2, MPDZ, FN3KRP, SORBS3, GMFB, AKR1C3, ALDH4A1, THSD7A, ISOC2, MAPK8,
ATP9A, EXOC3, CPNE3, FCGR1A, UBA6, GPD2, SCRN1, PYGL, DNAJB4, SAMD4A, CSRP1, WASF3, CYFIP1, MYO1C, CLIP1, IGFALS, ITM2C, NUMB, PLIN3, PLCB3, EPB41L2, RAB35, STXBP3, BLOC1S1, ITGA7,
TRIM2, PLD2, MYH14, PRKAB2, INPP4A, MTMR1, GYG1, RPS6KA1, ERBIN, CLIP2, ASL, SVIL, DCPH1, GPD1, AKR7L, TMBIM1, FBXO2, RAB6B, GRAMD2B, VPS45, DOCK2, COQ8A, RAB4B, WASHC3, RHOC,
RAB8B, LIN7A, WASHC5, VCAN, FRY, C2CD5, PGGT1B, INF2, SORL1, ANXA2P2, TIAM1, GPRC5B, TYK2, RNF123, EXOC6B, MINDY1, GNA13, MPI, GSTZ1, LMOD1, CRIP2, STAM2, KRT85, PARP4, RAB13,
AK5, ANKFY1, PCDHGC3, GDI1, RAB28, GATM, INPP1, SNX17, STON1, MYO6, RAB27B, PKM, WWC1, GDAP2, MRAS, KRT86, PLEKHF2, TJP1, TOM1, PRKAG1, SNF8, TMOD2, RAB23, PALM, UFL1,
FERMT2, DDAH2, RRAS2, BLTP1, SMAD2, CCDC92, SASH1, RRAGB, CDC42BPB, SERPINB1, PIP4K2B, BDH2, GLUL, PGAM2, MGLL, PPFIA1, RABGGTA, COTL1, ELMO1, IL16, ALDH6A1, MAOB, P2RX7, ZFYVE21, ITPR2,
DNAJB12, RCBTB2, SORBS2, PTPRC, NIT2, PIK3CA, ITSN1, GBP3, VTI1B, ACADS, SORBS1, CAVIN3, TBC1D9B, PALLD, ATG7, NHERF2, FMNL1, GIMAP4, PNPO, MTR, RAB5B, ARHGEF6, SYK, NCAM1, SULT1A1,
MTAP, LHPP, HERC4, RASA3, HEBP1, SNX1, KIF2A, GAPDH, ITGB2, SNAP23, VIPAS39, VPS33A, GNAS, PIP5K1C, TBC1D1, FABP5, NDUFB4, GLOD4, TMEM9B, MTM1, UTRN, SWAP70, GMFG, SUSD5, PYHIN1,
GFAP, PIK3CB, RSU1, TACC1, RNH1, ACAN, PRKCG, ATP1B2, CAMK1, MPDU1, COMMD9, FDXR, SNX5, ARL8B, OSTF1, S100A10, PURA, VPS26C, MOCS3, EPS15, DMD, EXOC5, NF1, PICALM, RGS10,
DLG1, OTUD7B, PALMD, CHL1, PLPP3, ALOX5, INPPL1, CBR4, VPS11, PIP5K1A, RHOQ, ATP1A1, GNAI3, EPB41L5, PCBD1, ABI1, CPE, EHD1, CNDP2, RAP2A, TBXAS1, TLN2, SEL1L, MICALL2, MVP,
CLN5, PRKCA, PEX5, TNS2, PFKM, MAP4K4, RAP2C, ADH5, SULT1A4, JUP, MAOA, ALDH1A3, CD9, STAM, MAP1B, NECAP2, RAC2, AKR1C2, COLEC12, SPTBN1, PKP4, RRAS, DDR1, ITGA3, DOCK9,
APPL1, PIK3R1, RBKS, RAB6D, NCKAP1, AHNAK, ERI3, STOM, ABAT, CBR3, CAMK2G, FAS, LAP3, ITPK1, PHKB, IQSEC1, MTSS1, AHSG, LTA4H, PLCB2, MT1X, RAB33B, S100A13, OPLAH, STIM1,
SYNE1, SERPINA5, PDLIM5, PYCARD, CKAP5, BBS9, PHLDA3, RDH11, SLC25A20, CAMK1D, CTNNB1, SEMA4D, HSPA12A, FYCO1, KRT7, NPEPPS, ALDH1L1, RAB6C, SH3BP2, CAST, SNX3, PLEKHA2, CYRIA, PLLP, CPQ,
PTEN, NDRG3, RAB31, CYB5R3, REXO2, MAPK3, ASAH1, GSTT1, S100B, KCTD12, KANK2, ECHDC1, WWOX, GNA12, NT5C, ENDOD1, ANK2, CCDC22, LGALS1, CC2D1A, STK38, DTNA, UROS, PTP4A2, TBC1D5,
GNAI2, REEP5, CYP27A1, GSTM3, ATG3, CCDC93, B4GAT1, SNX27, KRT8, VPS13A, PYGM, SSH3, ABR, NPEPL1, ARHGAP12, AGPAT3, IKBKB, CDH10, FNTA, PITPNA, ENOPH1, TRAPPC9, CYLD, PGLS, MNDA,
PRKD1, ITM2B, DOCK4, AKR7A3, AMT, SNX6, REPS2, DHRS1, VPS16, THTPA, S100A1, DDAH1, MAP1A, AIF1, INPP5F, PTPRA, EXOG, PCYT2, ADD3, FHL1, GAN, CD151, CTSZ, AKAP12, UGP2,
AP2M1, NLRX1, SLC15A2, SIPA1L1, CBR1, MAPK1, HSPB8, WASHC4, FLII, FABP5P3, ELMO2, GSTP1, COPS7A, PLEKHO2, NHERF1, SNX15, ARAP1, TNIK, GSS, PBXIP1, NT5E, IRF9, EHD2, CLIC1, GSTO1,
CYB5R2, SPTBN4, MPP1, KRT4, SKIC3, GAS7, FCGR1BP, CD59, PARVA, TP53BP2, CALB2, LIN7C, RHOA, ANXA2, TENM4, SULT1A2, SHMT1, GDI2, FAH, SCAMP1, MAPRE2, EPB41L1, CD38, JAK1, CALCRL,
ASAP3, ITPRID2, APPL2, GUCY1A2, HNMT, BORCS6, AKR1B1, MAP7, SERGEF, CTTN, SLC1A3, GNAI1, SNTB1, EPHX2, CTIF, CYB5R1, NIT1, BBS1, SPTAN1, APOD, CASK, MECP2, HAAO, PFKL, MYLK,
PTPA, WBP2, VAV1, BST1, NMD3, DOCK1, PTPRE, FERMT1, ZC3HAV1, CAPN7, EXOC7, NEBL, FYN, LIMCH1, AK1, CHMP2A, ARHGEF17, PRKAA1, KIF1C, TMX2, IQSEC2, IMPA1, COMT, CTNND2, SIRT5,
GNB2, GMPPA, TNS1, CORO1B, GORASP1, ANTXR1, SNX2, AMOT, CTSF, SERPINB3, WDR48, NCKAP1L, EHD4, RAB22A, PHLDB1, FHIT, ANXA11, TPP1, DCN, SNTB2, PLXNB1, GNA11, SNTA1, PEBP1, ENTPD1,
ICAM1, VPS35, ADD1, NDUFB3, GIPC1, ARHGEF12, SLC20A2, MTMR3, PPM1A, COBL, SMAD5, PCYOX1, PLSCR4, EPM2A, GNB1, NUDT3, NEK9, SPART, CAPN1, CRYZL1, HSD17B8, ACYP2, SRR, AKR1C4, GPM6B,
GGT5, VAMP5, PACSIN3, PACS1, ROCK1, VPS39, AGFG2, ATP5ME, PITPNC1
